Organism: Rattus norvegicus
Source: Rat Genome Database disease ontology annotations
Evidence codes: ISO sequence orthology

Genes annotated directly (1):
- Zfp462 (zinc finger protein 462): ISO from OMIM; ISO from ClinVar PMID:25741868

Disease: WEISS-KRUSZKA SYNDROME
An autosomal dominant multiple congenital anomaly syndrome characterized by variable but usually mild global developmental delay and common craniofacial abnormalities, including ptosis, abnormal head shape, downslanting palpebral fissures, epicanthal folds, arched eyebrows, and short upturned nose.
Identifier: DOID:9005848
Synonyms: METOPIC RIDGING-PTOSIS-FACIAL DYSMORPHISM SYNDROME; WSKA; ZNF462-RELATED CONDITION; ZNF462-RELATED DISORDERS
Parent terms: is a autosomal dominant disease; is a Developmental Disabilities; is a Craniofacial Abnormalities
